hsa-miR-4707-5p
Homo sapiens, Harmonizome dataset TargetScan Predicted Conserved microRNA Targets

Link: http://www.targetscan.org/cgi-bin/targetscan/vert_70/targetscan.cgi?mirg=hsa-miR-4707-5p
Set type: microRNA
Association: target gene-microRNA associations predicted using conserved miRNA seed sequences
Measurement: association by computational motif search

Genes (20):
- API5 (apoptosis inhibitor 5)
- KCNAB2 (potassium voltage-gated channel subfamily A regulatory beta subunit 2)
- PDAP1 (PDGFA associated protein 1)
- NCDN (neurochondrin)
- HNRNPUL2 (heterogeneous nuclear ribonucleoprotein U like 2)
- MN1 (MN1 proto-oncogene, transcriptional regulator)
- PPFIA3 (PPFI scaffold protein A3)
- DMPK (DM1 protein kinase)
- CHD3 (chromodomain helicase DNA binding protein 3)
- IER5 (immediate early response 5)
- SYNGAP1 (synaptic Ras GTPase activating protein 1)
- FAM131A (family with sequence similarity 131 member A)
- GPAT4 (glycerol-3-phosphate acyltransferase 4)
- UNC5A (unc-5 netrin receptor A)
- LSM12 (LSM12 homolog)
- PTMS (parathymosin)
- MED1 (mediator complex subunit 1)
- NDOR1 (NADPH dependent diflavin oxidoreductase 1)
- KMT2D (lysine methyltransferase 2D)
- ADGRL1 (adhesion G protein-coupled receptor L1)
